Organism: Homo sapiens
Source: Enrichr library Rare Diseases AutoRIF ARCHS4 Predictions
Set type: genes associated with a disease
Resource: https://amp.pharm.mssm.edu/geneshot/

Genes (200):
GRN, CYP27A1, VSIG4, UNC93B1, CTSZ, FCGRT, TNFRSF1B, HCK, NUCB1, SLC16A3, STXBP2, FTL, TMEM127, SIGLEC9, TGFB1, FLVCR2, CD14, CTSD, ELL, ENG, TFE3, CREG1, RAPGEF1, KCNQ1, DNASE1L1,
LRP10, LILRB2, NPC2, PPIF, GPR84, RNASE1, ACSL1, PIM3, TRIM25, EMILIN2, EFHD2, EHD1, CYBB, ARHGEF11, PLEKHO1, STAB1, TBC1D2B, RAB5C, SQOR, ACP2, PACSIN2, CTSA, GRINA, SIGLEC1, SDF4,
LGALS9, MYO9B, PFKFB3, HEXB, TNFRSF1A, MAP2K3, GM2A, TLR2, SLC36A1, IER3, FLII, NFKB2, TRIP10, SPSB1, ANXA11, AP5B1, CTSB, RAB35, SIRPA, RNF19B, LGMN, WDR81, HS1BP3, ZYX, TLN1,
C5AR1, MAPKAPK2, SQSTM1, EHBP1L1, PPARD, CTSH, GAK, CTDSP1, CHST15, SRXN1, BCL3, MMP9, LITAF, PPP1R18, CD4, TOM1, ZC3H12A, SECTM1, MVP, ZDHHC5, HMOX1, ISY1-RAB43, ARHGEF2, TPCN1, SRC,
STX11, RPS6KA1, NFKBIE, CHMP4B, CAPZB, PLXND1, SLC15A3, FCER1G, PRKCD, NAGLU, IFI30, RAB7B, CSF1R, PLEKHM2, PIK3R5, OSCAR, ABCD1, TNFAIP2, TPP1, CCR5, ICAM1, IL13RA1, TNIP1, STAT6, RHOG,
CYBA, PILRA, IFNGR2, METRNL, THEMIS2, MOB3C, C3AR1, ACP5, CEBPB, LAMP1, TYMP, TWF2, CXCL16, WDR1, ELF4, PLEKHO2, IGF2R, SPI1, FURIN, C1QA, PSAP, LILRB3, TYROBP, ARHGAP31, PNPLA6,
NPL, TMBIM1, AP5Z1, HK3, RXRA, VASP, TICAM1, AMPD3, CTSL, TNFRSF14, SBNO2, TSPAN4, OGFR, TNS3, CD163, CTSS, LILRB4, FERMT3, CCR1, CLCN7, SLC43A2, RNH1, RAB20, MAN2B1, GNS,
MMP19, MGAT1, SPHK1, CAPG, FTH1, ZNF710, TCIRG1, ARAP1, USF2, GAA, IKBKG, NINJ1, CD68, APH1A, CMKLR1, LAPTM5, ITGAX, PLAUR, NCF2, LHFPL2, FOSL2, C1QC, GNAI2, RELB, STK40

Gene set: Doxorubicin induced cardiomyopathy
